Organism: Homo sapiens
Source: Enrichr library Rummagene transcription factors
Set type: gene sets mined from supplementary tables of open-access papers
Resource: https://rummagene.com/

Genes (1111):
AASDHPPT, ABHD10, ABHD13, ACOT13, ACP1, ACSL3, ACSL4, ADO, AFF2, AHSA1, AIDA, AK4, AK4P3, AKAP11, AKAP5, AKIRIN2, ALCAM, ALDH5A1, ALDOA, ALDOC, ALG10, ALG10B, AMD1, AMIGO1, ANAPC13,
ANKRD46, ANKRD50, AP1AR, AP1S2, AP2B1, AP5M1, APC, APOL6, APP, APPBP2, ARCN1, ARF1, ARF4, ARF6, ARHGAP19, ARHGAP42, ARHGAP5, ARID5B, ARL1, ARL15, ARL2BP, ARL4A, ARL4C, ARL5A, ARL5B,
ARL6IP1, ARL6IP5, ARL8B, ARPC1A, ARPP19, ARSB, ATL1, ATMIN, ATP11C, ATP1B1, ATP1B2, ATP2A2, ATP5F1E, ATP5F1EP2, ATP5MG, ATP5MGL, ATP5MJ, ATP5PB, ATP5PF, ATP6AP2, ATP6V0C, ATP6V1A, ATP6V1C1, ATP6V1D, ATP6V1E1,
ATP6V1F, ATP6V1G1, ATP6V1G2, ATXN7L3B, AZIN1, B3GALNT1, B3GALT2, B3GAT2, B4GALT5, B4GALT6, B4GAT1, BACH1, BAG4, BASP1, BBS10, BCAP31, BCAS2, BEST3, BEX1, BEX2, BEX3, BEX4, BLOC1S2, BMERB1, BMP7,
BMPR1A, BMPR2, BNIP3L, BORCS7, BPNT2, BRI3BP, BRIX1, BTBD1, BTF3, BTF3L4, BTN2A1, BTN2A2, BTN2A3P, C1QBP, C1QL2, CAB39, CAB39L, CACNA2D1, CACYBP, CALB2, CALM1, CALM2, CALM3, CAMK2N1, CAMK4,
CANX, CAP2, CAPZA2, CASD1, CBLL1, CBLL2, CBX1, CBX5, CCDC117, CCDC15, CCDC6, CCK, CCNG2, CCNI, CCT5, CCT8, CD200, CD59, CDC42SE2, CDC50A, CDK5R1, CDKN1B, CDV3, CEBPZOS, CEP20,
CEP41, CERT1, CETN2, CFAP20, CFAP97, CFL1, CFL2, CGGBP1, CHAMP1, CHGB, CHIC1, CHMP2B, CHMP3, CHMP4B, CHMP4BP1, CHMP5, CHN1, CHP1, CHRDL1, CHST9, CISD1, CLCN3, CLIP3, CLSTN1, CLTC,
CLU, CLVS1, CMAS, CMPK1, CMSS1, CNBP, CNIH1, CNOT7, CNR1, CNTN1, COA7, COMMD2, COPRS, COPS2, COPS4, COPS8, COQ10B, COX17, COX20, COX5A, COX5B, COX6A1, COX6C, COX7A2, COX7A2P2,
COX7C, COXFA4, CPE, CPLX2, CPNE3, CREBL2, CREG2, CRIM1, CSDE1, CSNK1G3, CSRNP3, CSTF1, CTNNB1, CTXND1, CUL3, CXADR, CXCL14, CXXC4, CYCS, CYP51A1, CYRIA, DACH2, DAZAP2, DCK, DCLRE1A,
DCP2, DCPH1, DCTN6, DDAH1, DDX6, DEGS1, DEK, DGUOK, DHRS7, DIRAS2, DKK3, DMAC1, DNAJA1, DNAJB14, DNAJB4, DNAJB9, DNAJC12, DNAJC15, DNAL1, DNER, DNM3, DOK6, DPY19L1, DPYSL2, DPYSL3,
DSTN, DUSP19, DYNLL1, DYNLL2, DYNLRB1, DYNLT3, EBAG9, EDIL3, EEF1A1, EEF1A1P5, EEF1B2, EEF1G, EFEMP1, EFR3A, EGFR, EID1, EIF1AX, EIF1AY, EIF1B, EIF2A, EIF2AK1, EIF2S1, EIF3E, EIF3H, EIF4E,
EIF4H, EIF5A, EIF5AL1, ELMOD1, ELOVL6, EPDR1, EPHA5, EPM2AIP1, EPS8, ERBB4, ERH, ERLEC1, ETNK1, ETV1, EXOC8, FAABTP, FABP5, FABP5P3, FABP7, FAIM2, FAM162A, FAM168B, FAM169A, FAM171B, FAM199X,
FAM20B, FAM217B, FAM234B, FAM32A, FAM3C, FAM50B, FAM8A1, FAXC, FBXO28, FBXO33, FBXO45, FBXW11, FCF1, FEM1B, FEM1C, FGF12, FGF2, FHIP2A, FKBP1A, FKBP1C, FLRT3, FOXO3, FPGT, FRRS1L, FSTL5,
FUT9, FXYD6, FXYD6P3, FZD3, GABARAPL2, GABRA1, GABRA3, GABRA4, GABRG1, GAD2, GADD45GIP1, GAPDH, GCNT2, GDA, GDE1, GDI2, GET3, GHITM, GLO1, GLRA3, GMFB, GMPS, GNAS, GNB1, GNG12,
GNG2, GNG3, GNG4, GNPDA2, GNPNAT1, GOLPH3L, GPD2, GPM6A, GPR12, GPR180, GPR85, GPRIN3, GREM2, GRPEL1, GRPEL2, GSK3A, GSPT2, GSTO1, GTF2A1, GUCY1A1, GUCY1A2, GUCY1B1, H1-0, H1-10, H1-2,
H2AC4, H2AC8, H2AZ2, H4C1, H4C11, H4C12, H4C13, H4C14, H4C15, H4C16, H4C2, H4C3, H4C4, H4C5, H4C6, H4C8, H4C9, HACD2, HACD3, HAT1, HECA, HEXIM1, HEY1, HIGD1A, HINT3,
HIPK1, HLF, HNRNPH2, HNRNPUL2, HOPX, HPCAL4, HPF1, HPRT1, HS2ST1, HS6ST2, HSD17B12, HSP90AA1, HSP90AA4P, HSP90AB1, HSP90AB3P, HSPA13, HSPA1A, HSPA1B, HSPA4, HSPA5, HSPA9, HTATSF1, HTR2A, HUS1, HYCC2,
IDS, IFI44, IFIT2, IFIT3, IFNAR1, IGBP1, IGBP1C, IGF1, IL6ST, IMPACT, INA, INPP5F, INSIG2, INTS12, IPCEF1, IPO7, ISCA1, ITM2B, JAG1, JAM2, JAZF1, JRKL, KBTBD2, KBTBD7, KCNH5,
KCNIP1, KCNJ3, KCTD12, KCTD4, KIAA1143, KIAA1191, KIT, KLF3, KLHL15, KLRC1, KLRC4, KPNA4, KRAS, KRT222, LAMP5, LAMTOR3, LANCL1, LAPTM4A, LAPTM4B, LDHA, LDHB, LDOC1, LEPROTL1, LGALSL, LIN7A,
LIN7C, LMBRD2, LMO3, LMO4, LNPEP, LONRF2, LPIN2, LPL, LRP11, LRRC58, LRRC59, LRRC8B, LRRN3, LSAMP, LSM11, LYPD1, LYPD6, LYSMD2, LZIC, MAGEH1, MAL2, MANEA, MAP1B, MAP1LC3B, MAP1LC3B2,
MAP2K4, MAP4, MAPK1, MAPK1IP1L, MAPK6, MAPRE2, MARCKS, MAT2B, MCUR1, MDH1, MDH2, MEA1, MED29, MEGF9, MET, MFSD6, MGAT2, MGAT4A, MIMS2, MINAR1, MLLT11, MMADHC, MMGT1, MOAP1, MOB1A,
MOB1B, MOB4, MOCS2, MORF4L1, MORF4L2, MOSMO, MPC2, MRFAP1, MRFAP1L1, MRPL18, MRPL30, MRPL35, MRPL42, MRPL51, MRPS18C, MRPS27, MRPS30, MRPS33, MRPS35, MRPS6, MT-ATP6, MT-ATP8, MT-CO1, MT-CO2, MT-CO3,
MT-ND1, MT-ND2, MT-ND3, MT-ND4, MT-ND4L, MT-ND5, MTMR9, MTPN, MTURN, MTX3, MYL12A, MYL12B, NAA50, NAMPT, NAP1L2, NAP1L3, NAP1L5, NAPB, NCALD, NCEH1, NCKAP1, NDFIP1, NDFIP2, NDN, NDRG3,
NDUFA5, NDUFA6, NDUFAF4, NDUFB10, NDUFB11, NDUFB5, NDUFB9, NDUFS5, NDUFV2, NECAP1, NECTIN3, NEFL, NEGR1, NETO2, NEUROD6, NEXMIF, NFIL3, NGRN, NIF3L1, NKAIN3, NMNAT2, NR1D2, NR2F1, NR2F2, NRBF2,
NRIP1, NSF, NSG1, NSG2, NT5C3A, NTN4, NUCKS1, NUDCD1, NUDT10, NUDT11, NUDT16, NUDT21, NUDT3, NUFIP2, NUS1, NXPH1, OAT, OBI1, OCIAD1, OCRL, OGFRL1, OMG, OPN3, OSTC, PAFAH1B2,
PAIP1, PAIP2, PAIP2B, PAK1IP1, PANX1, PARK7, PARM1, PARP9, PCBP1, PCDH19, PCDH20, PCGF5, PCMT1, PCNP, PCP4L1, PCYOX1, PDE7B, PDGFRA, PDIA3, PDIK1L, PDP1, PDXP, PEA15, PEBP1, PEG10,
PELO, PFDN2, PFDN4, PFN1, PFN2, PGAM1, PGAM4, PGAP1, PGAP4, PGK1, PGM2L1, PGRMC1, PGRMC2, PHF13, PHYHIPL, PIGK, PIGP, PIP4P2, PIP5K1B, PITHD1, PITPNB, PJA2, PKIA, PKP2, PLCXD3,
PLD5, PLEKHA3, PLEKHA8, PLEKHA8P1, PLEKHB2, PLEKHF2, PLPPR4, PLPPR5, PNMA1, PNMA2, PNMA8A, PNRC1, PNRC2, POMP, POU3F2, PPIA, PPID, PPIL1, PPM1E, PPM1L, PPP1CB, PPP1R2, PPP1R2B, PPP1R2P1, PPP2CA,
PPP2CB, PPP3CB, PPP3R1, PPP4R2, PPP6C, PPT1, PRAF2, PRDX1, PRELID3B, PREPL, PRKACB, PRKAR1A, PRKAR2B, PRKCA, PRNP, PROX1, PRPS2, PRR13, PSD3, PSMA2, PSMA5, PSMD12, PTAR1, PTEN, PTGES3,
PTP4A1, PTP4A2, PURA, PURB, PWWP3B, PYGO1, PYURF, RAB10, RAB11A, RAB11FIP2, RAB14, RAB18, RAB1A, RAB1B, RAB1C, RAB21, RAB22A, RAB23, RAB27B, RAB2A, RAB30, RAB33B, RAB39B, RAB3A, RAB3B,
RAB3C, RAB3IP, RAB5B, RAB5C, RAB6A, RAB6B, RAB6C, RAB6D, RAB7A, RAB8B, RAC1, RAD21, RAD23B, RADX, RALA, RALB, RALBP1, RAN, RANBP6, RAP1A, RAP2A, RAP2C, RASSF8, RBM18, RBM27,
RCAN1, RCAN2, RCN1, RDH14, REEP5, REPS2, RFK, RGMB, RGS17, RGS5, RGS7BP, RHBDD2, RHEB, RHOA, RIMOC1, RLIM, RMND5A, RND3, RNF103-CHMP3, RNF11, RNF141, RNF187, RNF2, RNF38, RNF41,
RNF6, RO60, RORA, RORB, RPL11, RPL14, RPL15, RPL19, RPL24, RPL26, RPL26L1, RPL31, RPL34, RPL36A, RPL36AL, RPL38, RPL6, RPL7, RPL8, RPL9, RPS17, RPS23, RPS24, RPS27A, RPS3A,
RPS4X, RPS6, RPS7, RRAGA, RSL1D1, RSL24D1, RTL8A, RTL8B, RTL8C, RTN1, RTN3, RTN4, RTRAF, RWDD1, RYBP, SALL2, SAMD8, SAP18, SAR1A, SARAF, SBDS, SCAMP1, SCG2, SCG3, SCG5,
SCN2B, SCOC, SCRN1, SDCBP, SEC22B, SEC62, SEL1L, SELENOF, SELENOI, SELENOK, SELENOT, SERINC1, SERINC3, SERPINI1, SERTM1, SESN3, SET, SETSIP, SFRP1, SGCB, SGTB, SH3BGRL2, SH3GL2, SHOC2, SKA2,
SKP1, SLBP, SLC1A2, SLC25A4, SLC2A13, SLC30A1, SLC30A9, SLC35B4, SLC35F1, SLC38A1, SLC38A2, SLC43A3, SLC5A3, SLC6A1, SLC9A6, SLC9A7, SLITRK4, SLU7, SMAD9, SMIM10L1, SMIM13, SMIM14, SMIM19, SMOC1, SNAP25,
SNAPC5, SNCA, SNN, SNRK, SNRPB2, SNU13, SNX10, SNX12, SNX3, SOCS5, SOD1, SOD2, SOWAHA, SOX2, SPARC, SPARCL1, SPCS1, SPCS3, SPIN1, SPOCK1, SPRED1, SPRY4, SPRYD7, SRD5A1, SRP14,
SRP72, SRP9, SRSF8, ST13, ST13P4, ST13P5, ST8SIA3, STARD3NL, STAT1, STIP1, STMN1, STMN2, STRAP, STXBP6, SUB1, SUGT1, SUMO1, SUMO2, SUMO3, SVIP, SYF2, SYN1, SYNPR, SYT11, SYT16,
SYT4, TAF7, TAF9B, TBPL1, TCEAL1, TCEAL3, TCEAL5, TCEAL7, TCEAL8, TCP1, TERF2IP, TFAM, TGOLN2, THAP2, TIMP2, TIPRL, TLCD4, TM2D2, TM9SF3, TMBIM6, TMCO1, TMED10, TMED2, TMED7, TMED7-TICAM2,
TMEM106B, TMEM167A, TMEM167B, TMEM170B, TMEM203, TMEM230, TMEM242, TMEM248, TMEM255A, TMEM263, TMEM33, TMEM35A, TMEM47, TMEM50A, TMEM59, TMOD2, TMX4, TOB1, TOMM20, TOMM22, TOMM34, TOMM70, TOR1AIP1, TOX, TPI1,
TPMT, TPRG1L, TPT1, TPT1P8, TRIM23, TRIQK, TRMT10C, TRUB1, TSHZ2, TSLIG3B, TSN, TSPAN13, TSPAN7, TSPYL1, TSPYL4, TSPYL5, TSPYL6, TSR2, TTBK2, TTC33, TTC9, TUBA1B, TUBB, TUBB4A, UBA52,
UBASH3B, UBB, UBE2K, UBE2L3, UBE2L5, UBE2N, UBE2NL, UBE2R2, UBE2V2, UBE2W, UBL3, UBLCP1, UBQLN1, UBQLN2, UBTD2, UBXN7, UCHL5, UFM1, UGCG, UGP2, UHMK1, UQCR11, UQCRB, UQCRH, UQCRHL,
USP1, USP12, USP22, USP27X, USP46, VAMP2, VAMP4, VAMP7, VAPA, VAPB, VAT1L, VCAN, VCPIP1, VDAC1, VDAC2, VIP, VKORC1L1, VMA21, VPS26A, VSNL1, VTA1, WASF3, WASL, WBP4, WDR47,
WDR82, WSB2, XBP1, XK, YIPF5, YOD1, YPEL5, YWHAB, YWHAE, YWHAG, YWHAH, YWHAQ, YWHAZ, ZBTB21, ZBTB33, ZBTB44, ZBTB6, ZBTB8B, ZC3HAV1, ZCCHC10, ZCCHC12, ZCCHC18, ZCCHC3, ZCRB1, ZDHHC2,
ZFP91, ZHX1, ZMAT3, ZNF365, ZNF483, ZNF608, ZNF654, ZNF770, ZXDA, ZXDB, ZYG11B

Gene set: PMC9590125-40478 2022 1453 MOESM3 ESM.xlsx-PAX6 UNIQUE DYS GENES-NEUN TLE Vs TL log2FoldChange 1 Padj 0 1 PAX6
Study: PMC9590125
